Organism: Homo sapiens
Source: ChEA3 tissue library, colon
Content: genes co-expressed with the factor in samples of this tissue

Co-expressed genes (300):
C8orf44-SGK3, GTF2E1, ANAPC10, POLR2K, SDAD1, CWC22, RAD51B, DYNLRB1, OSGEPL1, PBDC1, SARNP, EXOSC3, MIX23, CAMTA1, SDHAF4, MFSD8, MRFAP1L1, PDCL3, SS18L2, PIGF, LLPH, C1orf74, HIKESHI, MRPL36, MPV17,
ATP5PF, GDF9, MORN2, TSLIG1, ADRM1, CTC-487M23.8, TTC17, METTL14, ORC3, OGFOD1, RP11-196G11.1, RP11-474G23.1, OTUB1, INTS4, PEX14, ECD, JSRP1, PLRG1, C11orf98, EMC4, DMAC1, EEF1E1, FXYD5, PSMD10, RPS26,
NDUFC2-KCTD14, RIT1, ENY2, DNAJC19, TMEM187, TATDN1, GTPBP8, GARIN5A, SRP14, AL358852.1, RP11-1134I14.2, ZNG1F, LSM6, ATP6AP1, TBC1D31, SOCS4, GLRX2, RAB7A, TPM3, SPRTN, ZNHIT6, POLR2I, COX6C, PIK3R4, RP11-475E11.9,
MYNN, TMEM258, BFAR, IMMP1L, NOL11, ATF1, EIF2B1, SFT2D1, TIMM8A, UBE2L3, ABHD13, C1orf52, PSMD4, DDX20, PIBF1, GJB7, PPP1R7, ZNF232, E2F6, SLC25A15, C2orf76, PFDN4, AK8, HDAC2, C10orf95,
DTNBP1, CDADC1, ELOC, ETFRF1, ABCC11, ASCC1, ARL6IP6, CCDC159, MCTS1, RBX1, TMEM69, C1D, MRPL40, TIMM9, TRIP4, CPSF4, RP11-315D16.2, POLR2D, COA4, UTP23, ISCA2, GMCL1, LIPT1, SNAPC2, MAGOH,
RPA3, MRPL46, TBP, ZNF786, PIN4, RP11-446E24.4, UBALD1, CCNT2, FSAF1, RBIS, RP11-561C5.4, CHCHD3, CAAP1, OSGIN1, AIFM2, CHAC2, STX5, FPGT, PIN1, TTC9C, GTF3C5, CDC26, BLOC1S2, PEX16, NUDT2,
ADGRF3, CDPF1, SBDSP1, STX8, CTD-2583A14.10, TTLL4, PTRH2, IQSEC2, TXN, UFM1, ZNRD2, RP11-977G19.10, ZNF226, VPS29, XRCC4, CDK8, TMSB4XP4, RNF25, SLC29A3, NAA16, SNX8, RP4-613B23.5, DUS4L, H4C5, MED7,
RETREG3, TMLHE, OST4, FRG1, NUP62, CKS1B, SPCS1, NABP2, POMK, ZNF45, FLAD1, CHCHD5, DR1, ZNF691, PMF1-BGLAP, RP11-244H3.4, TBPL1, SOX30, CMTM7, COPS5, TTC33, SH3BGRL3, KIF9, HAUS7, SLC25A53,
TMEM143, GATB, YIPF5, NDUFA3, TMBIM1, CHLSN, MED22, TENT2, ZNF687, H4C15, UBL4A, GOLGA7, SRPRB, EEF1AKMT1, HAUS2, MRPS11, ELP4, ISCA1, RPL23AP82, C14orf119, C12orf43, MAT2B, NACA2, PDCD10, ATP6V1E1,
MRPL33, AC241585.1, BOLA3, ZNF346, METTL5, YAE1, PSTK, UBE2E2, DAD1, MRPL57, SPA17, PRKAR1B, TMEM230, SEC61G, COMMD9, BID, TMEM243, DPY19L2P3, RP11-849H4.2, NPHP3-ACAD11, DCAKD, AC007906.1, ZFP64, SUPT3H, COMMD10,
ZNF767P, PPP2R3C, SEM1, NDUFS5, POLE2, FARS2, C19orf53, NSRP1, NDUFA7, METAP1, RANBP3, SYAP1, PEDS1, METTL15, GPN3, ARL14EP, FGFR1OP2, NOL7, SAAL1, ZNF576, XRCC1, ARL3, NDUFA12, CDKAL1, RP11-77K12.1,
MRPL43, SLC38A6, ATP5IF1, RNASEK, BRK1, MRPL53, BRME1, MANSC1, STAM2, MCEE, WASH3P, MTLN, MTHFD1, FKBP3, ZSWIM1, TBCA, PAM16, PIP4K2C, ZBTB45, COPS7B, RASA4DP, SIRT7, SFXN5, LACTB, POP4

Transcription factor: ZNF547 (zinc finger protein 547)
